adult gamma Kenyon cell
Drosophila melanogaster, Alliance of Genome Resources curated wild-type expression

Gamma Kenyon cell of the adult mushroom body. It develops from a larval gamma Kenyon cell that is remodeled during the pupal stage (Lee et al., 1999; Kunz et al., 2012). It expresses sNPF (Johard et al., 2008; Barnstedt et al., 2016; Croset et al., 2018). There are around 700 neurons of this type per hemisphere (Li et al., 2020).

Identifier: FBbt:00049828
Synonyms: adult gamma KC; adult gamma neuron; adult mushroom body gamma neuron; KCg
Parent terms: is a sNPF neuron; is a adult Kenyon cell; is a neurosecretory cell of adult brain; is a adult peptidergic neuron; is a gamma Kenyon cell

Genes expressed here (2):
- dnc (dunce): (adult stage, in situ reporter) PMID:32102921
- fru (fruitless): (pharate adult stage, in situ reporter) PMID:15959468
